Organism: Homo sapiens
Source: Human Phenotype Ontology gene annotations

Genes with this phenotype in their diseases (29):
- STRADA (STE20 related adaptor alpha): polyhydramnios, megalencephaly, and symptomatic epilepsy (OMIM:611087)
- TNNT1 (troponin T1, slow skeletal type): nemaline myopathy 5C, autosomal dominant (OMIM:620389, 1/2)
- TPM3 (tropomyosin 3): Childhood-onset nemaline myopathy (ORPHA:171439, occasional)
- POLG (DNA polymerase gamma, catalytic subunit): mitochondrial DNA depletion syndrome 1 (OMIM:603041); mitochondrial DNA depletion syndrome 4b (OMIM:613662)
- UPF3B (UPF3B regulator of nonsense mediated mRNA decay): intellectual developmental disorder, X-linked, syndromic 14 (OMIM:300676, 7/11)
- TIMM50 (translocase of inner mitochondrial membrane 50): 3-methylglutaconic aciduria type 9 (ORPHA:505216, very frequent)
- HERC1 (HECT and RLD domain containing E3 ubiquitin protein ligase family member 1): Megalencephaly-severe kyphoscoliosis-overgrowth syndrome (ORPHA:457359, frequent)
- TGFB1 (transforming growth factor beta 1): Camurati-Engelmann disease (OMIM:131300); Camurati-Engelmann disease (ORPHA:1328, occasional)
- KLHL41 (kelch like family member 41): Childhood-onset nemaline myopathy (ORPHA:171439, occasional)
- NEB (nebulin): Childhood-onset nemaline myopathy (ORPHA:171439, occasional); nemaline myopathy 2 (OMIM:256030); Autosomal recessive distal nebulin myopathy (ORPHA:399103, occasional)
- CIC (capicua transcriptional repressor): intellectual developmental disorder, autosomal dominant 45 (OMIM:617600, 1/5)
- MYPN (myopalladin): Childhood-onset nemaline myopathy (ORPHA:171439, occasional)
- TPM2 (tropomyosin 2): Childhood-onset nemaline myopathy (ORPHA:171439, occasional)
- TYMP (thymidine phosphorylase): mitochondrial DNA depletion syndrome 1 (OMIM:603041)
- FBN2 (fibrillin 2): Congenital contractural arachnodactyly (ORPHA:115, very frequent)
- NONO (non-POU domain containing octamer binding): Macrocephaly-intellectual disability-left ventricular non compaction syndrome (ORPHA:466791, frequent); intellectual developmental disorder, X-linked, syndromic 34 (OMIM:300967, 3/3)
- POLR3A (RNA polymerase III subunit A): Wiedemann-Rautenstrauch syndrome (ORPHA:3455, very frequent)
- SARS1 (seryl-tRNA synthetase 1): neurodevelopmental disorder with microcephaly, ataxia, and seizures (OMIM:617709, 2/4)
- KBTBD13 (kelch repeat and BTB domain containing 13): Childhood-onset nemaline myopathy (ORPHA:171439, occasional)
- GRIA3 (glutamate ionotropic receptor AMPA type subunit 3): syndromic X-linked intellectual disability 94 (OMIM:300699, 6/8); X-linked intellectual disability due to GRIA3 mutations (ORPHA:364028, frequent)
- RNU2-2 (RNA, U2 small nuclear 2): developmental and epileptic encephalopathy 119 (OMIM:621304, 1/1)
- TUBB4A (tubulin beta 4A class IVa): torsion dystonia 4 (OMIM:128101)
- MED12 (mediator complex subunit 12): FG syndrome type 1 (ORPHA:93932, frequent)
- COL6A1 (collagen type VI alpha 1 chain): Ullrich congenital muscular dystrophy 1A (OMIM:254090)
- FARSB (phenylalanyl-tRNA synthetase subunit beta): Rajab interstitial lung disease with brain calcifications 1 (OMIM:613658)
- NSDHL (NAD(P) dependent 3-beta-hydroxysteroid dehydrogenase NSDHL): CK syndrome (OMIM:300831); CK syndrome (ORPHA:251383, very frequent)
- ACTA1 (actin alpha 1, skeletal muscle): Childhood-onset nemaline myopathy (ORPHA:171439, occasional); congenital myopathy 2a, typical, autosomal dominant (OMIM:161800)
- DNA2 (DNA replication helicase/nuclease 2): mitochondrial DNA deletion syndrome with progressive myopathy (OMIM:615156, 1/4); DNA2-related mitochondrial DNA deletion syndrome (ORPHA:352470, frequent)
- WRN (WRN RecQ like helicase): Werner syndrome (ORPHA:902, very frequent)

Phenotype: Slender build
Asthenic habitus refers to a slender build with long limbs, an angular profile, and prominent muscles or bones.
Identifier: HP:0001533
Synonyms: Asthenic habitus; Thin body habitus; Thin build
Parent terms: is a Tall stature; is a Decreased body weight
